Organism: Saccharomyces cerevisiae S288C
Source: Gene Ontology annotations
Aspect: biological process
Evidence codes: IDA direct assay; IGI genetic interaction; IMP mutant phenotype

Genes annotated directly (7):
- CLD1 (carboxylic ester hydrolase): involved in, IDA PMID:19244244; IGI with TAZ1 PMID:19244244
- TAZ1 (lysophosphatidylcholine acyltransferase): involved in, IMP PMID:14651618
- AFT1 (DNA-binding transcription factor AFT1): involved in, IMP PMID:27402848
- UPS2 (Ups2p): involved in, IGI with UPS1 PMID:19506038
- DDL1 (putative carboxylic ester hydrolase): involved in, IMP PMID:27402848
- UPS1 (Ups1p): involved in, IMP PMID:19221197; IMP PMID:19506038
- AFT2 (Aft2p): involved in, IMP PMID:27402848

Further genes annotated to more specific terms (4):
- CRD1
- GEP4 (phosphatidylglycerophosphatase)
- PGS1 (CDP-diacylglycerol--glycerol-3-phosphate 3-phosphatidyltransferase)
- TAM41 (putative phosphatidate cytidylyltransferase)

GO term: cardiolipin metabolic process
The chemical reactions and pathways involving cardiolipin, 1,3-bis(3-phosphatidyl)glycerol.
Identifier: GO:0032048
Synonyms: cardiolipin metabolism
Parent terms: is a phosphatidylglycerol metabolic process
Child terms with annotated genes: cardiolipin biosynthetic process (4); cardiolipin acyl-chain remodeling (2)
